Organism: Mus musculus
Source: miEAA, GO Annotations indirect mature

microRNAs (3):
mmu-miR-7b-5p mmu-miR-17-5p mmu-miR-425-5p

microRNA set: protein localization to secretory granule (GO:0033366)
